GO term: complement component C5a signaling pathway
Species: Danio rerio
Database: Gene Ontology annotations
Description: A G protein-coupled receptor signaling pathway initiated by a C5a component of the complement pathway binding to a complement receptor, and ending with regulation of a downstream cellular process. C5a is a peptide derived from the C5 complement factor.
Identifier: GO:0038178
Synonyms: complement component C5a-induced signaling pathway
Parent terms: is a complement receptor mediated signaling pathway; is a G protein-coupled receptor signaling pathway
Aspect: biological process
Evidence codes: IEA electronic annotation

Genes annotated directly (1):
- c5ar1 (complement C5a receptor 1): involved in, IEA
